regulation of phenotypic switching
Canis lupus familiaris, Gene Ontology annotations

Any process that modulates the frequency, rate or extent of phenotypic switching.

Identifier: GO:1900239
Parent terms: is a regulation of cellular process
Regulates: regulates phenotypic switching
Child terms with annotated genes: negative regulation of phenotypic switching (1); positive regulation of phenotypic switching (1)
Aspect: biological process
Evidence codes: IEA electronic annotation

Genes annotated directly (1):
- MYOCD (myocardin): involved in, IEA

Further genes annotated to more specific terms (2):
DNMT1, SOD2
